GOBP_POSITIVE_REGULATION_OF_RRNA_PROCESSING
Homo sapiens, MSigDB 2026.2.Hs, GO biological process

positive regulation of rRNA processing

Exact source: GO:2000234

Members (13):
WDR77, RIOK2, PRMT5, UTP15, TRMT112, SIRT7, BUD23, DIMT1, HEATR1, COPRS, WDR75, WDR43, RIOK1
